Gene list: NMRK1
Species: Homo sapiens
Database: Harmonizome dataset Pathway Commons Protein-Protein Interactions
Description: nicotinamide riboside kinase 1. Nicotinamide adenine dinucleotide (NAD+) is essential for life in all organisms, both as a coenzyme for oxidoreductases and as a source of ADP-ribosyl groups used in various reactions. Nicotinic acid and nicotinamide, collectively known as niacin, are the vitamin precursors of NAD+. Nicotinamide riboside kinases, such as NRK1, function to synthesize NAD+ through nicotinamide mononucleotide using nicotinamide riboside as the precursor (Bieganowski and Brenner, 2004 [PubMed 15137942]).[supplied by OMIM, Mar 2008] (NCBI Entrez Gene Database, 54981)
Link: http://www.ncbi.nlm.nih.gov/gene/54981
Set type: interacting protein
Association: protein-protein associations from low-throughput or high-throughput protein-protein interaction data
Measurement: association by data aggregation

Genes (2):
APP NRF1
